Phenotype: increased brain glycogen level
Species: Mus musculus
Database: Mouse Genome Informatics, Mammalian Phenotype annotations of single-gene genotypes
Description: greater than the normal concentration of a readily converted carbohydrate reserve in brain
Identifier: MP:0014074
Parent terms: is a increased glycogen level; is a abnormal brain glycogen level

Genes whose perturbation gives this phenotype (5):
- Gbe1 (1,4-alpha-glucan branching enzyme 1): Gbe1<tm2Hoa>/Gbe1<tm2Hoa> PMID:26385640; Gbe1<tm2.1Hoa>/Gbe1<tm2.1Hoa> PMID:26385640
- Agl (amylo-1,6-glucosidase, 4-alpha-glucanotransferase): Agl<tm1Geno>/Agl<tm1Geno> PMID:25092169
- Gaa (glucosidase, alpha, acid): Gaa<tm1Rabn>/Gaa<tm1Rabn> PMID:10838256; Gaa<tm2Rabn>/Gaa<tm2Rabn> PMID:10838256; Gaa<tm1.1Rabn>/Gaa<tm1.1Rabn> PMID:10838256
- Hprt1 (hypoxanthine phosphoribosyltransferase 1): Hprt1<tm2(CAG-Ppp1r3c)Jjg>/? PMID:24452334
- Nhlrc1 (NHL repeat containing 1): Nhlrc1<tm1(KOMP)Vlcg>/Nhlrc1<tm1(KOMP)Vlcg> PMID:20538597
